Organism: Homo sapiens
Source: miEAA, GO Annotations indirect mature

microRNAs (122):
- hsa-miR-363-3p
- hsa-miR-6868-3p
- hsa-miR-921
- hsa-miR-500a-3p
- hsa-miR-3125
- hsa-miR-3916
- hsa-miR-192-5p
- hsa-miR-495-3p
- hsa-miR-1248
- hsa-miR-3161
- hsa-miR-6772-3p
- hsa-miR-4796-5p
- hsa-miR-4327
- hsa-miR-374a-5p
- hsa-miR-410-3p
- hsa-miR-380-5p
- hsa-miR-645
- hsa-miR-6832-3p
- hsa-miR-599
- hsa-miR-6720-5p
- hsa-miR-92b-3p
- hsa-miR-3163
- hsa-miR-26a-5p
- hsa-miR-30b-5p
- hsa-miR-623
- hsa-miR-1305
- hsa-miR-204-5p
- hsa-miR-5691
- hsa-miR-6512-3p
- hsa-miR-1289
- hsa-miR-4778-3p
- hsa-miR-3613-3p
- hsa-miR-588
- hsa-miR-185-5p
- hsa-miR-6859-5p
- hsa-miR-326
- hsa-miR-20a-5p
- hsa-miR-4460
- hsa-miR-5011-5p
- hsa-miR-32-5p
- hsa-miR-576-3p
- hsa-miR-181c-5p
- hsa-miR-15b-5p
- hsa-miR-335-5p
- hsa-miR-484
- hsa-miR-211-5p
- hsa-miR-767-5p
- hsa-miR-26a-1-3p
- hsa-miR-4684-5p
- hsa-miR-6856-3p
- hsa-miR-3688-5p
- hsa-miR-563
- hsa-miR-367-3p
- hsa-miR-5688
- hsa-miR-3159
- hsa-miR-6849-3p
- hsa-miR-30a-5p
- hsa-miR-6875-3p
- hsa-miR-25-3p
- hsa-miR-877-3p
- hsa-miR-298
- hsa-miR-215-5p
- hsa-miR-26b-5p
- hsa-miR-6826-3p
- hsa-miR-5584-3p
- hsa-miR-1277-5p
- hsa-miR-16-5p
- hsa-miR-92a-3p
- hsa-miR-6885-3p
- hsa-miR-122b-5p
- hsa-miR-369-3p
- hsa-miR-3677-5p
- hsa-miR-374b-5p
- hsa-miR-486-3p
- hsa-miR-6805-3p
- hsa-miR-3924
- hsa-miR-218-5p
- hsa-miR-6865-5p
- hsa-miR-30e-3p
- hsa-miR-1237-3p
- hsa-miR-4793-3p
- hsa-miR-6823-5p
- hsa-miR-5692b
- hsa-miR-129-5p
- hsa-miR-195-5p
- hsa-miR-7703
- hsa-miR-4448
- hsa-miR-190a-3p
- hsa-miR-4470
- hsa-miR-15a-5p
- hsa-miR-181b-5p
- hsa-miR-654-3p
- hsa-miR-1236-3p
- hsa-miR-8084
- hsa-miR-615-3p
- hsa-miR-517-5p
- hsa-miR-766-3p
- hsa-miR-4433b-3p
- hsa-miR-7158-5p
- hsa-miR-4701-5p
- hsa-miR-3606-5p
- hsa-miR-942-5p
- hsa-miR-5006-3p
- hsa-miR-4727-3p
- hsa-miR-124-3p
- hsa-miR-5692c
- hsa-miR-4755-5p
- hsa-miR-4680-5p
- hsa-miR-508-5p
- hsa-miR-6165
- hsa-miR-4268
- hsa-miR-181d-5p
- hsa-miR-130b-5p
- hsa-miR-6815-5p
- hsa-miR-4282
- hsa-miR-452-3p
- hsa-miR-6854-5p
- hsa-miR-1251-5p
- hsa-miR-4753-3p
- hsa-miR-3662
- hsa-miR-181a-5p
- hsa-miR-3940-3p

microRNA set: negative regulation of platelet aggregation (GO:0090331)
